Organism: Homo sapiens
Source: Harmonizome dataset GO Biological Process Annotations 2023
Set type: biological process
Association: gene-biological process associations from curated gene annotations
Measurement: association by literature curation

Genes (15):
BAG6, C1orf146, HORMAD1, P3H4, SHOC1, STAG3, SYCE1, SYCE2, SYCE3, SYCP1, SYCP2, TEX11, TEX12, TEX15, TRIP13

Gene set: synaptonemal complex organization
A process that is carried out at the cellular level which results in the assembly, arrangement of constituent parts, or disassembly of a synaptonemal complex. A synaptonemal complex is a proteinaceous scaffold formed between homologous chromosomes during meiosis. (Gene Ontology, GO_0070193)
Link: http://amigo.geneontology.org/amigo/term/GO_0070193
